Gene set: GOMF_ISOMERASE_ACTIVITY
Species: Mus musculus
Database: MSigDB 2026.2.Mm, GO molecular function
Description: isomerase activity
Exact source: GO:0016853

Members (413):
Rad51 Dnah12 Eif4a1 Hfm1 Pus7 Ddx55 Gfus Hsd3b2 Fxr1 Fkbp10 Myo19 Dnai2 Mov10 Actc1 Fignl2 Aqr Ercc2 Kif5b Fkbp3 Cyp2j12 Cyp2j5 Tnnt2 Pusl1 Ighmbp2 Ddx17
Myo10 Ptges2 Dnah11 Gsta1 Dnah3 Upf1 Ppil1 Dhx32 Myl1 Kifc1 Rfc3 Dhx34 Txndc5 Mcm9 Ddx46 Pus1 Dsel Pgam1 Rad54l2 Myh6 Ranbp2 Rad50 Kif1c Rpusd1 Ddx31
Thap4 Myo9a Amacr Ddx39b Blm Trub1 Mcm4 Myh10 Alox15 Pdia2 Kif1a Gpi1 Kif19b Recql Pif1 Eif4a2 Psmc2 Dna2 Brip1 Enox1 Itgb3 Fkbp1b Kif6 Pdia4 Ythdc2
Mcm6 Dnah14 Helb Kif24 Kif11 Hpgds Pin4 Kif21b Kif21a Ddx21 Fignl1 Dync1i1 Tdrd12 Top1 Txndc2 Gale Kif3b Tdrd9 Katnal2 Ppid Lss Myh7 Dhx30 Myh1 Kif3c
Chd8 Kif20b Pin1 Psmc3 Dscc1 Glce Kif12 Gsta2 Pus7l Fuom Dhx58 Cyp2j11 Myo6 Pdia6 Rpe Ddx56 Fkbp9 Ddx25 Hnrnpa1 Mcm5 Rpusd2 Creld2 Kif20a Ercc3 Kifc5b
Myo1f Eif4a3l1 Supv3l1 Eif4a3l2 Xrcc6 Psmc6 Acadm Renbp Myo1b Recql5 Fkbp4 Cyp2j7 Fmr1 Tmx3 Ebpl Psmc5 Rtel1 Mcm8 Znfx1 Degs1 Cyp2j6 Hmgcs1 Nktr Helz Hsd3b6
Myh9 Myo1c Ptgis Anxa1 Myh3 Ddx42 Ptges3 Ascc3 Snrnp200 Ddx19a Ppwd1 Dnah17 Ppif Pgm1 Mre11a Myo15a Cyp2j8 Dse Myh11 Top2b Myo3a Mcm3 Ddx3y Chd1l Ddx47
Pdilt Trub2 Aipl1 Pgm3 Ddx49 Kif4 Kif5c Degs1l Hsd3b1 Kif1b Smarcal1 Dnah5 Mpi Ddx43 Dync2h1 Wrnip1 Srr Dhx35 Kif28 Setx Fahd2a Dhx16 Ppil6 Dnah2 Fbh1
Ddx10 Ptges Kif16b Fahd1 Gpx8 Mcm2 Cyp2j9 Sdsl Pmm2 Kif2c Dhx57 Ppia Pdia3 Ddx23 Pgam2 Katna1 Ddx51 Tmx1 Rigi Kif3a Myo7a Dhx29 Ifih1 Galm Tbxas1
Mif Fkbp1a Myo1a Top3a Myh2 Eci1 Hsd3b9 Fkbp11 Myo5a Spo11 Ddx52 Mri1 Fign Dnah7a Ppib Ddx5 Ppig Kif22 Helz2 Kif5a Chtf8 Myo1h Ddx18 Fkbp7 Dqx1
Kif9 Pin1rt1 Fkbp5 Fancm Mtrex Spast Kif26b Aip Dync1h1 Chtf18 Cyp2j13 Rfc5 Smarca1 Dnah8 Pdia5 Kif27 Kif23 Ppil3 Xrcc5 Eci2 Dhx40 Fkbp14 Twnk Mov10l1 Psmc4
Qsox1 Ptges3l Rpusd3 Zranb3 G3bp1 Cenpe Pgm2 Kif13a Dnah6 Kif19a Kif18a Myo1g Fkbp8 Dhx15 Ddx19b Hsd3b3 Dct Dnah7c Zgrf1 Dhx38 Dnah1 Skic2 Cftr Gne Ddx59
Mmut Myo9b Tpi1 Myh8 Myl6b Kif7 Echs1 Wrn Dnah10 Dync1li1 Gsta5 Ptgds Ddt Dkc1 Rfc2 Dnah7b Helq Pus3 Eci3 Myl6 Idi2 Ddx27 Ddx11 Kifc2 Naxe
Pmm1 Myo3b Recql4 Kif14 Myh14 Ech1 Kif13b Dhx36 Kif17 Ruvbl1 Ppih Erp44 Hsd3b5 Dnhd1 Dhx8 Kif18b Ddx28 Kif2b Isyna1 Ddx6 Myo5b Myh7b Chd1 Dhx9 Kifc3
Cyp2s1 Cwc27 Top3b Polq Ebp Ddx41 Myh4 Ppie Myh15 Myh13 Rpe65 Bpgm Pus10 Top1mt Ddx50 Katnal1 Ppil4 Rfc4 Creld1 Yjefn3 Dnah9 Trp53 Rpusd4 Mcm7 Myo7b
Ddx54 Gpx7 Hsd3b4 Gsta3 Tmem86b Rpia Ddx20 P4hb Ddx39a Rad54l Eif4a3 Psmc1 Ddx24 Ruvbl2 Ercc6l Ppil2 Mcee Myo1d Pgm2l1 Ddx3x Ddx1 Gstz1 Idi1 Ppic D1Pas1
Nav2 Stard9 Ehhadh Ptpa Top2a Dhx33 Myo1e Myo5c Aloxe3 Fkbp2 Kif15 Kif2a Ddx4
